Organism: Homo sapiens
Source: DISEASES (Jensen lab), knowledge channel; confidence from 1 to 5

Genes annotated directly (2):
- APC (APC regulator of Wnt signaling pathway): confidence 5, MedlinePlus
- CTNNB1 (catenin beta 1): confidence 5, MedlinePlus

Term: desmoid tumor
A connective tissue benign neoplasm that occur most often in the abdomen, arms and legs.
Identifier: DOID:0080366
Parent terms: is a connective tissue benign neoplasm
